Set: GOCC_NUCLEAR_SPECK
Species: Mus musculus
Database: MSigDB 2026.2.Mm, GO cellular component
Description: nuclear speck
Exact source: GO:0016607

Members (475):
Aagab, Abhd17a, Abitram, Acin1, Adamts4, Adar, Adgrd1, Afdn, Aff2, Aipl1, Ak6, Akap17a, Akap17b, Akap8l, Alkbh5, Alyref, Alyref2, Alyreffm1, Alyreffm3, Ap5z1, Apbb1, Apex1, Api5, Ar, Arglu1,
Arhgap18, Arl6ip4, Ascc1, Ascc2, Ascc3, Atf4, Atoh8, Atp6v0a1, Atpaf2, Atxn2l, Banp, Bard1, Basp1, Baz2a, Bcas2, Bclaf1, Bclaf3, Bmp2k, Bnip3l, Brd1, Brd2, Cacnb4, Cactin, Carmil1, Casc3,
Cbll1, Cbx2, Cbx4, Cby1, Ccdc85c, Ccnl1, Ccnl2, Cd274, Cd2bp2, Cdc25c, Cdc34, Cdc34b, Cdc40, Cdc5l, Cdc5lrt8, Cdc5lrt9, Cdk11b, Cdk12, Cdk13, Cdyl, Chd5, Chrna3, Chtop, Cir1, Ckap4,
Clk2, Cnot7, Cop1, Cops4, Cpsf6, Crnkl1, Cry2, Csnk1a1, Ctr9, Cwc15, Cwc22, Cwc22rt3, Cwc25, Cxxc1, Cygb, Dach1, Dazap2, Ddx17, Ddx39a, Ddx39b, Ddx42, Ddx46, Ddx5, Dennd1b, Dgkb,
Dgkq, Dgkz, Dhx15, Dhx36, Dnajc11, Dusp11, Dync2li1, Dyrk1a, Dyrk3, Dzip1, E2f7, Eaf1, Eaf2, Eapp, Eftud2, Ehmt2, Eif4a3, Eif4a3l1, Eif4a3l2, Eif4e, Eif4enif1, Ell, Ell3, Eloa, Ep400,
Epas1, Epor, Erbin, Esx1, Etaa1, Exo5, Exosc7, Fam107a, Fam193b, Fam76a, Fam76b, Fancg, Fastk, Fbxl4, Fev, Fibp, Foxo4, Fto, Fyttd1, Gadd45a, Gatad2a, Gatad2b, Gcat, Gcnt1, Gli2,
Gli3, Glis2, Gpatch2, Grcc10, Grk5, Gsc, Gtf2h2, Gtf2h4, H1f4, H2ax, Habp4, Hbp1, Hdac4, Hdac5, Hexim2, Hif1a, Hif3a, Hikeshi, Hipk1, Hnrnpu, Hoxa6, Hp1bp3, Hsbp1, Hsf4, Hspa1a,
Hspa1b, Hspb3, Hspb6, Ifi204, Ifi211, Ik, Il15, Il16, Ilrun, Inppl1, Iqch, Isy1, Itpkc, Jade1, Kat6a, Kazn, Kif22, Klf15, Kmt2e, Lhpp, Limk1, Litaf, Lmna, Lpxn, Luc7l2,
Luc7l3, Magoh, Maml1, Maml2, Maml3, Mapk14, Mapk9, Marcks, Mbd1, Mbd4, Mecom, Mef2c, Meox2, Mettl3, Mns1, Mocs2, Morf4l1, Mrtfb, Msl1, Msx2, Mtrex, Myocd, Nampt, Ncapg2, Ncbp3,
Ndc80, Ndufb1, Nek6, Nfatc4, Nfkbiz, Nme8, Noc3l, Nono, Npm1, Nr0b1, Nr1h4, Nr2f6, Nr3c1, Nr4a1, Nr4a2, Nrde2, Nrip1, Nsl1, Nsrp1, Nuggc, Nup43, Nxf1, Nxt1, Ogg1, Oip5,
Pabpn1, Pacsin2, Pak2, Palb2, Parn, Pasd1, Patl1, Pcbp1, Pdx1, Phf5a, Phf7, Pias1, Pias2, Pias3, Pin1, Pin1rt1, Pip5k1a, Pla2g6, Plag1, Plcb1, Plrg1, Pnisr, Pnn, Poldip3, Poli,
Polr2d, Pomp, Pou4f2, Ppie, Ppig, Ppih, Ppp1cc, Ppp1r16b, Ppp1r8, Ppp4r3a, Ppp4r3b, Pqbp1, Prcc, Prkaa1, Prkaa2, Prkaca, Prkn, Prpf18, Prpf19, Prpf3, Prpf31, Prpf4, Prpf40a, Prpf40b, Prpf4b,
Prpf6, Prpf8, Prx, Pskh1, Psme4, Pspc1, Ptprh, Rab11fip5, Rad18, Rad54l2, Radx, Rbbp6, Rbm10, Rbm11, Rbm14, Rbm15, Rbm15b, Rbm25, Rbm27, Rbm39, Rbm4, Rbm4b, Rbm8a, Rbm8a2, Rchy1,
Rexo4, Rfxap, Ring1, Rmi2, Rnf113a1, Rnf113a2, Rnf34, Rnps1, Rp9, Rpgrip1l, Rreb1, Rsbn1l, Rsrc1, Rtel1, Rufy1, Ruvbl1, S100a11, S100pbp, Sap130, Sap18, Sap30bp, Sarnp, Sart1, Sart3, Scaper,
Scnm1, Sdcbp2, Sde2, Sel1l2, Serpinb13, Setd1a, Setd1b, Sf3a1, Sf3a2, Sf3a3, Sf3b1, Sf3b2, Sfmbt2, Sfpq, Sgk1, Sgo1, Sirt7, Slc28a1, Slc34a1, Slu7, Smc4, Smc5, Smc6, Smg7, Smndc1,
Smu1, Smurf2, Snrnp40, Snrnp70, Snrpa1, Snrpb2, Snrpn, Snurf, Snw1, Son, Spop, Spopfm2, Spopfm3, Sprtn, Srek1, Srp54a, Srp54c, Srpk1, Srpk2, Srrm1, Srrm2, Srsf1, Srsf10, Srsf11, Srsf2,
Srsf3, Srsf4, Srsf5, Srsf6, Srsf7, Srsf9, Sry, Stk19, Sumo1, Surf2, Syf2, Taf5l, Tap2, Tardbp, Tbxa2r, Tcf12, Tcf15, Tcim, Tcp11l2, Tdpoz1, Tdpoz2, Tdpoz3, Tdpoz4, Tdpoz5, Tdpoz8,
Tenm1, Tert, Tfip11, Thap7, Thoc1, Thoc2, Thoc3, Thoc6, Thoc7, Thrap3, Timm50, Tkt, Tmem179b, Tmem237, Toe1, Topors, Treml1, Trim69, Trip12, Tut1, U2af1, U2af1l4, U2af2, Ubash3a, Unc45a,
Ush1g, Usp36, Virma, Vps72, Wac, Wbp11, Wbp4, Wrn, Wt1, Wtap, Ylpm1, Ythdc1, Zbtb16, Zbtb18, Zc3h11a, Zc3h13, Zc3h14, Zc3h18, Zcchc12, Zfp106, Zfp217, Zfp446, Zfp638, Zfp821, Zfp830
